# NFATC4 (nuclear factor of activated T cells 4)

Organism: Homo sapiens
Source: ChEA3, GTEx co-expression library
Content: the 300 genes whose expression follows the factor's most closely across GTEx samples

Co-expressed genes (300):
TTC28, RAB34, LZTS2, TSHZ3, TMEM200B, ADAM33, KIF7, ABL1, RYK, EVC2, ISLR, NPHP3, GFOD3P, TULP3, ADAMTS9-AS2, DIO3OS, GLI2, EMILIN1, COL6A1, EFEMP2, LAMB2, COL6A2, TNRC18, RBPMS, FKBP7,
BMP1, THBS3, NEK9, ZNF512, DVL3, COL16A1, INTS3, COMMD6, KANK2, SYDE1, FBXL7, TCF7L1, MICA, HDAC7, MRGPRF-AS1, CRTAP, ZNF559, ZNF558, TGFB1I1, MARVELD1, SLC12A4, SIX5, BNC2, IFT81, MIR100HG,
LTBP3, ZNF665, SYTL4, ATP8B2, GATAD1, ARMCX4, GLT8D2, TCEAL4, CCDC102A, TEAD2, CRTC3, DENND2B, SENP6, TBC1D2B, ZFTA, WDR27, ZNF577, BLOC1S2, TTLL3, ZNF471, COMMD9, PODN, PABPC5, MXRA8, SGCE,
FGFR1, DCHS1, EBF4, SLC39A13, WWTR1, ROR2, CALHM2, CACNA1H, NR2F2-AS1, ZNF514, RPL5, BOC, SELENOM, UBE2Q2P1, EVC, CNTLN, TIMP2, SPART-AS1, TCEAL1, MRGPRF, NR2F2, DVL2, ADGRA2, TNS2, GLI3,
CHST14, PDGFRB, TMEM9B, CTTN, POFUT2, RAI2, SCMH1, COL5A1, MYL6, GSTM2, POGLUT3, PRDM5, TTC14, PDGFRA, C1S, ZNF83, DMTF1, BMPR1A, HOXD3, DDR2, IGFBP4, WDR19, INPPL1, BNC2-AS1, HP1BP3,
GABPB2, LRRN4CL, SNX33, SSC5D, MEIS1, RRAS, HOXD4, IGFBP5, CD27-AS1, MPHOSPH8, TCEAL9, NBL1, DNAJC7, ZNF609, NRP2, DCUN1D4, TGFBR3, TRIOBP, MANBAL, KLF3-AS1, ZNF496, SPART, STON1, TEAD3, MAMDC2,
SETD1B, ARNT, CAVIN1, STARD9, RNF217, ILK, CCDC14, TSPAN4, PDZRN3, ZDHHC1, ZNF280D, RBM6, DORIP1, HECTD2, VGLL4, DNM3OS, CTDSP2, AGPAT3, SORBS3, TTC23, AHSA2P, ZNF300, ZNF354B, MUS81, PCID2,
EOLA2-DT, ARHGEF17, C1R, UCHL5, PTGIS, ZBTB4, ZNF345, ZNF135, TRPC1, LINC02102, LAPTM4A, CD81, TRIP6, INPP5B, INIP, DTWD1, ANGPTL1, LIMS2, PARVA, PAWR, EIPR1, RAB13, PCDHB15, GSK3B, INTS11,
ZNF503, SRRM1, ASXL1, MED12, DUBR, ARMCX1, AXL, CEP290, TMEM8B, SMTN, CALD1, GOLGA6L4, PDLIM7, LMTK2, SH3PXD2B, MAP7D3, CYBRD1, SPACA6, SETMAR, ZNF599, FARSA, OSBPL5, SUPT20HL1, AKT3, AFAP1,
STK3, EHD2, PKD2, SNHG32, LRCH2, SRSF1, SMG6, MINDY4, MAML1, CREBZF, CDAN1, FBXL12, RAB3IL1, ZNF214, PIK3CB, ADRB3, UNC45A, RBMS3, GLIS2, NME4, ESYT2, CCNL2, SMAD5, ARHGEF25, TMEM33,
DCP1B, PPP2CA, OSR2, RBM5, PRICKLE2, FERMT2, UBE2I, NUMA1, PAXBP1, STX2, MPZL1, FAM114A1, ZNF783, PBX1, HSPG2, CBY1, NID1, SULF2, KAT2A, ZNF343, CC2D2A, B3GNT9, MFAP2, PPP1R12C, CNPY4,
DHX35, RPL3, SERPING1, ZKSCAN8, SNTB2, WT1-AS, RBMS1, MXRA7, MTA1, BRI3BP, VTA1, CREB3L2, NPR2, LRRC41, VPS13B, EEF1A1, LMOD1, TXLNA, HAND2-AS1, SETBP1, BID, TSHZ2, TTC28-AS1, VSTM4, TMEM109
